GO term: positive regulation of vacuole fusion, non-autophagic
Species: Candida parapsilosis CDC317
Database: Gene Ontology annotations
Description: Any process that increases the frequency, rate or extent of the fusion of two vacuole membranes to form a single vacuole.
Identifier: GO:0061191
Parent terms: is a regulation of vacuole fusion, non-autophagic; is a positive regulation of vacuole organization
Regulates: positively regulates vacuole fusion, non-autophagic
Aspect: biological process
Evidence codes: IEA electronic annotation

Genes annotated directly (2):
- PTC6 (type 2C protein phosphatase): acts upstream of or within, IEA
- YPT72 (Rab family GTPase): acts upstream of or within, IEA
